Organism: Mus musculus
Source: Mouse Genome Informatics, Mammalian Phenotype annotations of single-gene genotypes
Further genes annotated only to more specific terms: 4837

Genes whose perturbation gives this phenotype (125):
- Bloc1s6 (biogenesis of lysosomal organelles complex-1, subunit 6, pallidin): Bloc1s6<pa>/Bloc1s6<pa> PMID:8441253
- sar (sarcosinemia autosomal recessive): sar/sar PMID:1372986
- Ttr (transthyretin): Ttr<tm1Wsb>/Ttr<tm1Wsb> PMID:7806543
- Apoc2 (apolipoprotein C2): Apoc2<em1Arem>/Apoc2<em1Arem> PMID:26574515; Apoc2<em2Arem>/Apoc2<em2Arem> PMID:26574515
- Nr2c2 (nuclear receptor subfamily 2, group C, member 2): Nr2c2<tm1Amj>/Nr2c2<tm1Amj> PMID:20864514
- Hoga1 (4-hydroxy-2-oxoglutarate aldolase 1): Hoga1<tm2a(KOMP)Wtsi>/Hoga1<tm2a(KOMP)Wtsi> PMID:26428388
- Scgb1a1 (secretoglobin, family 1A, member 1): Scgb1a1<tm1Abm>/Scgb1a1<tm1Abm> PMID:10470078
- Insm2 (insulinoma-associated 2): Insm2<em1Tcai>/Insm2<em1Tcai> PMID:30359270
- Comt (catechol-O-methyltransferase): Comt<tm1Kara>/Comt<tm1Kara> PMID:18469803
- Pdk4 (pyruvate dehydrogenase kinase, isoenzyme 4): Pdk4<tm1Rhar>/Pdk4<tm1Rhar> PMID:16606348
- Slc4a5 (solute carrier family 4, sodium bicarbonate cotransporter, member 5): Slc4a5<tm1.1Boet>/Slc4a5<tm1.1Boet> PMID:22082831
- Fgf21 (fibroblast growth factor 21): Fgf21<tm1Emf>/Fgf21<tm1Emf> PMID:19819944
- Opa3 (optic atrophy 3): Opa3<m1Votr>/Opa3<m1Votr> PMID:22869679
- Slc4a1 (solute carrier family 4 (anion exchanger), member 1): Slc4a1<tm1Llp>/Slc4a1<tm1Llp> PMID:17409310
- Ido1 (indoleamine 2,3-dioxygenase 1): Ido1<tm1Alm>/Ido1<tm1Alm> PMID:30478397
- Clmp (CXADR-like membrane protein): Clmp<tm1Lex>/Clmp<tm1Lex>
- Agtrap (angiotensin II, type I receptor-associated protein): Agtrap<Gt(XE129)Byg>/Agtrap<Gt(XE129)Byg> PMID:20093357
- Slc23a1 (solute carrier family 23 (nucleobase transporters), member 1): Slc23a1<tm1Mlev>/Slc23a1<+> PMID:20200446
- Mep1a (meprin 1 alpha): Mep1a<tm1Bond>/Mep1a<tm1Bond> PMID:18971209
- Bbs4 (Bardet-Biedl syndrome 4): Bbs4<Gt1Nk>/Bbs4<Gt1Nk> PMID:16794820
- Ar (androgen receptor): Ar<tm4(AR)Dmr>/Y PMID:16981011
- Gpx3 (glutathione peroxidase 3): Gpx3<tm1Jlos>/Gpx3<tm1Jlos> PMID:21518981
- Acadm (acyl-Coenzyme A dehydrogenase, medium chain): Acadm<tm1Uab>/Acadm<tm1Uab> PMID:16121256
- Mocs2 (molybdenum cofactor synthesis 2): Mocs2<tm1(KOMP)Vlcg>/Mocs2<tm1(KOMP)Vlcg> PMID:27138983
- Kiss1r (KISS1 receptor): Kiss1r<tm1.1Lex>/Kiss1r<tm1.1Lex> PMID:22067321
- Abcc4 (ATP-binding cassette, sub-family C member 4): Abcc4<tm1Kruh>/Abcc4<tm1Kruh> PMID:17210706
- Txnip (thioredoxin interacting protein): Txnip<tm1Jjy>/Txnip<tm1Jjy> PMID:16254043
- Ren1 (renin 1 structural): Ren1<tm1Afu>/Ren1<tm1Afu> PMID:10617578; Ren1<tm1Mgfs>/Ren1<tm1Mgfs> PMID:9218454
- Lmna (lamin A): Lmna<tm1.1Otin>/Lmna<tm1.1Otin> PMID:22030750; Lmna<tm1.1Otin>/Lmna<+> PMID:23690466
- Mmut (methylmalonyl-Coenzyme A mutase): Mmut<tm1Cpv>/Mmut<tm1Cpv> PMID:17937813; Mmut<tm1Cpv>/Mmut<tm1Cpv> PMID:19088183
- Gnas (GNAS complex locus): Gnas<tm1Lsw>/Gnas<+> PMID:11274197; Gnas<tm4Lsw>/Gnas<+> PMID:26671181
- Ghr (growth hormone receptor): Ghr<tm1Jjk>/Ghr<tm1Jjk> PMID:15138153
- Nr1h4 (nuclear receptor subfamily 1, group H, member 4): Nr1h4<tm1Kok>/Nr1h4<tm1Kok> PMID:12917447
- Lrp4 (low density lipoprotein receptor-related protein 4): Lrp4<tm1.1Pg>/Lrp4<tm1.1Pg> PMID:28477420
- Plin1 (perilipin 1): Plin1<tm1Chan>/Plin1<tm1Chan> PMID:11101849
- Selp (selectin, platelet): Selp<tm2Hyn>/Selp<tm2Hyn> PMID:11095738
- Hgd (homogentisate 1, 2-dioxygenase): Hgd<tm1a(KOMP)Wtsi>/Hgd<tm1a(KOMP)Wtsi> PMID:31600782
- Pank1 (pantothenate kinase 1): Pank1<tm1.1Suja>/Pank1<tm1.1Suja> PMID:20559429
- Tmem263 (transmembrane protein 263): Tmem263<em1Gww>/Tmem263<em1Gww> PMID:38241182
- Snx10 (sorting nexin 10): Snx10<em1Ael>/Snx10<em1Ael> PMID:32278070; Snx10<em2Ael>/Snx10<em2Ael> PMID:32278070
- Vav3 (vav guanine nucleotide exchange factor 3): Vav3<tm1Xrb>/Vav3<tm1Xrb> PMID:16767097
- Sbsn (suprabasin): Sbsn<em1Ham>/Sbsn<em1Ham> PMID:32884021
- Oma1 (OMA1 zinc metallopeptidase): Oma1<tm1Otin>/Oma1<tm1Otin> PMID:22433842
- Agtr1a (angiotensin II receptor, type 1a): Agtr1a<tm1Ecl>/Agtr1a<tm1Ecl> PMID:17607364
- Grhpr (glyoxylate reductase/hydroxypyruvate reductase): Grhpr<Gt(OST383093)Lex>/Grhpr<Gt(OST383093)Lex> PMID:22189945
- Ethe1 (ethylmalonic encephalopathy 1): Ethe1<tm1.1Zev>/Ethe1<tm1.1Zev> PMID:19136963
- Inpp5k (inositol polyphosphate 5-phosphatase K): Inpp5k<tm1Brd>/Inpp5k<+> PMID:18573875
- Slc4a4 (solute carrier family 4 (anion exchanger), member 4): Slc4a4<tm1.1Slin>/Slc4a4<tm1.1Slin> PMID:21228764
- Nos2 (nitric oxide synthase 2, inducible): Nos2<tm1Lau>/Nos2<tm1Lau> PMID:12682064; Nos2<tm1Mrl>/Nos2<tm1Mrl> PMID:11369002
- Agrp (agouti related neuropeptide): Agrp<tm1Mws>/Agrp<tm1Mws> PMID:16330327
- Mpv17 (MpV17 mitochondrial inner membrane protein): Mpv17/Mpv17 PMID:1696177
- Mboat4 (membrane bound O-acyltransferase domain containing 4): Mboat4<tm2Vlcg>/Mboat4<tm2Vlcg> PMID:21965605
- Slc26a6 (solute carrier family 26, member 6): Slc26a6<tm1Psar>/Slc26a6<tm1Psar> PMID:16532010
- Mgat4a (mannoside acetylglucosaminyltransferase 4, isoenzyme A): Mgat4a<tm1.1Jxm>/Mgat4a<tm1.1Jxm> PMID:16377570
- C3 (complement component 3): C3<tm1Crr>/C3<tm1Crr> PMID:16872848
- Ndufs4 (NADH:ubiquinone oxidoreductase core subunit S4): Ndufs4<tm1.1Rpa>/Ndufs4<tm1.1Rpa> PMID:22653057
- Mrs2 (MRS2 magnesium transporter): Mrs2<em1Muma>/Mrs2<em1Muma> PMID:33035451
- Cwc27 (CWC27 spliceosome-associated protein): Cwc27<tm1Lex>/Cwc27<tm1Lex>
- Npr3 (natriuretic peptide receptor 3): Npr3<tm1Unc>/Npr3<tm1Unc> PMID:10377427
- Abcb4 (ATP-binding cassette, sub-family B member 4): Abcb4<tm1Bor>/Abcb4<tm1Bor> PMID:8106172
- Agt (angiotensinogen): Agt<tm1Afu>/Agt<tm1Afu> PMID:11606482; Agt<tm1Afu>/Agt<+> PMID:7989296
- Cfh (complement component factor h): Cfh<tm1.1Song>/Cfh<tm1.1Song> PMID:28057640
- Top1mt (DNA topoisomerase 1, mitochondrial): Top1mt<tm1.1Hlzh>/Top1mt<tm1.1Hlzh> PMID:22911747
- Sult1a1 (sulfotransferase family 1A, phenol-preferring, member 1): Sult1a1<tm1Glatt>/Sult1a1<tm1Glatt> PMID:24802129
- Pik3c2a (phosphatidylinositol-4-phosphate 3-kinase catalytic subunit type 2 alpha): Pik3c2a<Gt(OST288105)Lex>/Pik3c2a<Gt(OST288105)Lex> PMID:20974805
- Slc5a2 (solute carrier family 5 (sodium/glucose cotransporter), member 2): Slc5a2<tm1Lex>/Slc5a2<tm1Lex> PMID:23149623
- Cyp2e1 (cytochrome P450, family 2, subfamily e, polypeptide 1): Cyp2e1<tm1Gonz>/Cyp2e1<tm1Gonz> PMID:18990727
- Acss1 (acyl-CoA synthetase short-chain family member 1): Acss1<tm1Jsak>/Acss1<tm1Jsak> PMID:19187775
- Rnase1 (ribonuclease, RNase A family, 1 (pancreatic)): Rnase1<tm1.2Rtrs>/Rnase1<tm1.2Rtrs> PMID:31053653
- Slu7 (SLU7 splicing factor homolog (S. cerevisiae)): Slu7<tm1a(KOMP)Wtsi>/Slu7<+> PMID:34170569
- Rhag (Rh associated glycoprotein): Rhag<tm1Goo>/Rhag<tm1Goo> PMID:19807729
- Bco2 (beta-carotene oxygenase 2): Bco2<tm1Dnp>/Bco2<tm1Dnp> PMID:20962153
- Ror1 (receptor tyrosine kinase-like orphan receptor 1): Ror1<tm1Ymi>/Ror1<tm1Ymi> PMID:11713269
- Mep1b (meprin 1 beta): Mep1b<tm1Bond>/Mep1b<tm1Bond> PMID:18971209
- Pmm2 (phosphomannomutase 2): Pmm2<tm1.1Jins>/Pmm2<tm2.1Jins> PMID:27053713
- Stk39 (serine/threonine kinase 39): Stk39<tm1.2Slin>/Stk39<tm1.2Slin> PMID:20813865
- Phyh (phytanoyl-CoA hydroxylase): Phyh<tm1Safe>/Phyh<tm1Safe> PMID:19004801
- Rdx (radixin): Rdx<tm1Sts>/Rdx<tm1Sts> PMID:12068294
- G6pc1 (glucose-6-phosphatase catalytic subunit 1): G6pc1<tm2.2Jyc>/G6pc1<tm2.2Jyc> PMID:19548314
- Slc14a1 (solute carrier family 14 (urea transporter), member 1): Slc14a1<tm1Ask>/Slc14a1<tm1Ask> PMID:11792714; Slc14a1<tm1Ask>/Slc14a1<tm1Ask> PMID:17475664
- Cyp27b1 (cytochrome P450, family 27, subfamily b, polypeptide 1): Cyp27b1<tm1Dgo>/Cyp27b1<tm1Dgo> PMID:11416220; Cyp27b1<tm1Star>/Cyp27b1<tm1Star> PMID:11416036
- Vdr (vitamin D (1,25-dihydroxyvitamin D3) receptor): Vdr<tm1Ska>/Vdr<tm1Ska> PMID:11697802
- Edn2 (endothelin 2): Edn2<tm1Ywa>/Edn2<tm1Ywa> PMID:23676500
- Lepr (leptin receptor): Lepr<db>/Lepr<db> PMID:38987239
- Slc22a12 (solute carrier family 22 (organic anion/cation transporter), member 12): Slc22a12<tm1Dgen>/Slc22a12<tm1Dgen> PMID:18270321
- Slc25a4 (solute carrier family 25 (mitochondrial carrier, adenine nucleotide translocator), member 4): Slc25a4<tm2Dwa>/Slc25a4<tm2Dwa> PMID:9207786
- Cav1 (caveolin 1, caveolae protein): Cav1<tm1Mls>/Cav1<tm1Mls> PMID:11739396
- Ahsg (alpha-2-HS-glycoprotein): Ahsg<tm1Mbl>/Ahsg<tm1Mbl> PMID:9395485
- Hadha (hydroxyacyl-CoA dehydrogenase trifunctional multienzyme complex subunit alpha): Hadha<tm1Jib>/Hadha<tm1Jib> PMID:11390422
- Sod2 (superoxide dismutase 2, mitochondrial): Sod2<tm1Cje>/Sod2<tm1Cje> PMID:11677043
- Rrm2b (ribonucleotide reductase M2 B (TP53 inducible)): Rrm2b<Gt(OST85254)Lex>/Rrm2b<Gt(OST85254)Lex> PMID:15723268
- Abcc2 (ATP-binding cassette, sub-family C member 2): Abcc2<tm1Ahs>/Abcc2<tm1Ahs> PMID:16611851
- Ager (advanced glycosylation end product-specific receptor): Ager<tm1.1Hyam>/Ager<tm1.1Hyam> PMID:16873687
- Slco1a1 (solute carrier organic anion transporter family, member 1a1): Slco1a1<tm1Dgen>/Slco1a1<tm1Dgen> PMID:21561886
- Selenbp1 (selenium binding protein 1): Selenbp1<tm1b(KOMP)Wtsi>/Selenbp1<tm1b(KOMP)Wtsi> PMID:29255262; Selenbp1<tm1b(KOMP)Wtsi>/Selenbp1<+> PMID:29255262
- Pth1r (parathyroid hormone 1 receptor): Pth1r<tm1Abas>/Pth1r<tm1Abas> PMID:16840548
- Phex (phosphate regulating endopeptidase homolog, X-linked): Phex<Mhdabap024>/Y PMID:29735309; Phex<Mhdabap024>/Phex<+> PMID:29735309
- Slco1a4 (solute carrier organic anion transporter family, member 1a4): Slco1a4<tm1Dgen>/Slco1a4<tm1Dgen> PMID:21561886
- Sult1d1 (sulfotransferase family 1D, member 1): Sult1d1<tm1Glatt>/Sult1d1<tm1Glatt> PMID:24802129
- Wfs1 (wolframin ER transmembrane glycoprotein): Wfs1<tm1Koks>/Wfs1<tm1Koks> PMID:21031341
- Upp1 (uridine phosphorylase 1): Upp1<tm1Gp>/Upp1<tm1Gp> PMID:15772079
- Taok2 (TAO kinase 2): Taok2<tm1.2Dkap>/Taok2<tm1.2Dkap> PMID:22883308
- Cidec (cell death-inducing DFFA-like effector c): Cidec<tm1Pli>/Cidec<tm1Pli> PMID:18682832
- Plpp1 (phospholipid phosphatase 1): Plpp1<Gt(RRD231)Byg>/Plpp1<Gt(RRD231)Byg> PMID:19215222
- Slc12a1 (solute carrier family 12, member 1): Slc12a1<tm1Tkh>/Slc12a1<tm1Tkh> PMID:10779555; Slc12a1<urehr3>/Slc12a1<urehr3> PMID:20219826
- Arg1 (arginase, liver): Arg1<tm1Ekoe>/Arg1<tm1Ekoe> PMID:22416259
- Brd2 (bromodomain containing 2): Brd2<Gt(RRT234)Byg>/Brd2<+> PMID:19883376
- Itgam (integrin alpha M): Itgam<tm1Myd>/Itgam<tm1Myd> PMID:16872848
- Nos3 (nitric oxide synthase 3, endothelial cell): Nos3<tm1Unc>/Nos3<tm1Unc> PMID:11457755
- Gmppa (GDP-mannose pyrophosphorylase A): Gmppa<tm1d(EUCOMM)Wtsi>/Gmppa<tm1d(EUCOMM)Wtsi> PMID:33755596
- Mthfr (methylenetetrahydrofolate reductase): Mthfr<tm1Rzn>/Mthfr<tm1Rzn> PMID:20638879
- Kitl (kit ligand): Kitl<tm1Pbes>/Kitl<tm1Pbes> PMID:9751763
- Slc17a3 (solute carrier family 17 (sodium phosphate), member 3): Slc17a3<em1Araka>/Slc17a3<em1Araka> PMID:38641061
- Alpl (alkaline phosphatase, liver/bone/kidney): Alpl<tm1Sor>/Alpl<tm1Sor> PMID:7550313
- Arhgdia (Rho GDP dissociation inhibitor alpha): Arhgdia<tm1Ytk>/Arhgdia<tm1Ytk> PMID:10498891
- Slc2a8 (solute carrier family 2, (facilitated glucose transporter), member 8): Slc2a8<tm1Khm>/Slc2a8<tm1Khm> PMID:22822162
- Abcd3 (ATP-binding cassette, sub-family D member 3): Abcd3<tm1Safe>/Abcd3<tm1Safe> PMID:25168382
- Otc (ornithine transcarbamylase): Otc<spf-J>/Y PMID:25647322
- Wnk4 (WNK lysine deficient protein kinase 4): Wnk4<tm1Pfi>/Wnk4<tm1Pfi> PMID:22550170
- Apoc3 (apolipoprotein C-III): Apoc3<tm1Unc>/Apoc3<tm1Unc> PMID:15734841
- Ror2 (receptor tyrosine kinase-like orphan receptor 2): Ror2<tm1Ymi>/Ror2<tm1Ymi> PMID:10651906
- Apoh (apolipoprotein H): Apoh<tm1Krl>/Apoh<tm1Krl> PMID:11145969
- Cyp2b10 (cytochrome P450, family 2, subfamily b, polypeptide 10): Cyp2b10<tm1a(KOMP)Wtsi>/Cyp2b10<tm1a(KOMP)Wtsi> PMID:36224745
- Umod (uromodulin): Umod<urehr4>/Umod<urehr4> PMID:19692485; Umod<urehr4>/Umod<+> PMID:19692485
- Lbp (lipopolysaccharide binding protein): Lbp<tm1Buru>/Lbp<tm1Buru> PMID:9396775

Phenotype: abnormal blood homeostasis
anomaly in the processes involved in the maintenance of an internal equilibrium of various functions or chemical or protein composition of the blood
Identifier: MP:0009642
Synonyms: abnormal blood chemistry; blood chemistry abnormalities
Parent terms: is a abnormal homeostasis
Child terms with annotated genes: abnormal circulating glucose level (1182); abnormal circulating bilirubin level (245); cyanosis (230); abnormal blood gas level (8); abnormal circulating bicarbonate level (15); abnormal blood pH regulation (13); abnormal circulating ketone body level (52); abnormal circulating lipid level (1336); abnormal circulating ammonia level (14); abnormal circulating amino acid level (477); abnormal circulating protein level (2026); abnormal circulating hormone level (915); abnormal circulating mineral level (1008); abnormal blood uric acid level (36); abnormal blood osmolality (15); uremia (443); abnormal hemostasis (240); abnormal circulating fructosamine level (115); abnormal circulating lipoprotein level (567); abnormal blood oxygen capacity (2); abnormal circulating lactate level (35); abnormal circulating urea level (402); abnormal circulating hyaluronic acid level (3); abnormal circulating histamine level (3); abnormal erythrocyte sedimentation rate (2); abnormal circulating hypoxanthine level (3); abnormal circulating xanthine level (2)
